Organism: Homo sapiens
Source: TFLink, small- and large-scale evidence (part 2 of 3)

Targets, continued:
EFCAB14, TYK2, ERCC6L2, NDOR1, A2M, FAM114A2, POLR2I, FAM228B, SUPT3H, ASPSCR1, MITD1, NDUFS4, COBLL1, EOLA2, ICAM5, PDZD7, FUT6, DIP2C, TRMT10A, GEM, CDC14A, EBPL, HSPA1L, WDR74, ATP5MC3,
BIN1, ILF2, RTTN, DIS3L2, PARP11, NBR1, RREB1, ANKRD20A4P, ZNF579, PSMD6, SNIP1, CCDC117, ZNF501, ACP2, VRK1, GTF3C5, TMEM51, MTOR, NANS, LRRC20, HUS1, VSNL1, UBB, ABCF1, ZNF484,
HSPA2, UBE2Z, FAM193A, CEMIP2, CWC25, PROX1, BLMH, STRIP2, FSD1L, SH3PXD2A, NDC1, PIGZ, GREB1, CRKL, DCAF6, ATAD2B, CENPQ, ADAM17, ERGIC1, APLP2, CNN3, ZNF207, TXNRD2, ANKRD42, ZNF487,
POLR1C, GPR21, NME1, BTK, TBL1XR1, ZIM2, SLC30A7, UVSSA, MAPKAPK5, GINM1, ATP5PO, LMNB2, CLK2, ZCWPW1, COG8, CSRNP2, NSRP1, COMMD2, GOLPH3, CFAP52, ESYT1, POLH, MIX23, QPCTL, R3HDM2,
ANKZF1, KCNJ2, BAZ1A, SLC29A1, ATAD3B, METTL23, IL13RA1, TM2D3, CRY2, PSCA, KCTD9, LCMT2, SPOCK2, MGRN1, ZNF18, GPI, DCAF12, ZBTB45, TRAPPC2L, CD320, SRGAP3, TMEM201, CISD3, HYAL2, AKIRIN2,
SERPINB1, CTHRC1, BICD2, SDK1, FOXN3, DLEU1, ARMC5, PLEKHA8, PEAK1, DNAH11, PIGU, TSHZ1, IL5, MYO1A, NAT10, TFE3, ZNF26, ATXN2, AMBP, MTBP, SS18, TOR1B, GRAMD1C, LRRC28, SAPCD2,
TMBIM6, NFATC2IP, CCDC28B, NDUFC1, TAF11, SFI1, NEURL3, NUCLEOLIN, CHMP3, CCDC102B, TROAP, NFATC3, TRDMT1, MED15, METAP1, NDUFA9, TBC1D5, SNF8, DMWD, CHSY1, MBD2, IGSF8, CDC42SE2, B3GNT3, ZNF614,
PDE7A, TMC7, DHRS12, RPL6, MAGOH, FAM110A, MATCAP2, WDR45, AMD1, ADCY6, CHI3L2, COX7A2, ITGA7, SNRPF, UQCRC1, COMTD1, MARCHF10, ZNF133, MED19, NUTM1, MTARC2, SLC75A1, GPR137C, SP7, SLC49A4,
EZR, CENPS, SRXN1, PUS10, NFIA, DRC9, ASXL2, NOAZFP, TYW1, DDX60L, U2SURP, NCOA1, ADRM1, PMEL, DALRD3, DDX59, INTS4, USP22, TM9SF2, CCNK, TFPI, RPL27, ACER2, YAE1, MAP1S,
ANKRD36B, MTIF2, TNFRSF10D, NT5C2, TSEN15, MDM2, DDX23, CAMSAP2, NBN, TCEA1, HSPA13, PMPCB, UNG, SETDB1, TNRC6A, RYK, NT5E, TEX2, OTOP2, TAP2, PDSS1, PCSK5, SLTM, EIF2D, MAGEF1,
MDM4, GLMN, MIDEAS, NCAPH2, DBT, RGS3, SLC35D2, MSX1, MSANTD2, LAMC1, ACOT2, ZNF286A, ZNF805, SIRT4, WDR6, DRC8, WDFY1, FMO5, LIMCH1, CLDN14, ALKBH3, CTIF, B3GAT3, DDX18, NDUFB6,
ORMDL1, ZNF256, DHX30, MICU3, NAXD, VRK3, TLCD3B, CD151, OFD1, CEBPB, FAM120C, EMC3, TMEM243, PCTP, AHSG, PLA2G15, FBXO3, ASCC1, GRK4, SNORC, BEND3, CALCOCO1, GCC1, CLCN7, MMP17,
GLT8D1, DPH7, TSGA10, KLF5, YRDC, OCRL, SYNE1, COPG1, NAT9, STIM1, CLP1, EGLN2, GATAD2B, ERMN, SMAD6, ADCK5, RGMB, SNAP23, EOGT, TSSK3, SGTB, ADCY9, CYSRT1, TTC27, EEIG1,
TRABD2B, NFIB, CSTPP1, DYNLRB2, TMEM242, TRAIP, USP43, AHNAK, SNX7, MEN1, ZDHHC3, PRKRIP1, TSNAX-DISC1, SGF29, WDR36, ZNF324B, NEK8, SNRPD2, FOXO6, SLC35A1, SLC19A1, XTBD1, CPE, SERPINA5, CFB,
GBA2, ZNF589, PGS1, SEPTIN5, METTL3, PTMA, NSMCE4A, PTPN18, AAGAB, THBS1, PPFIA3, EFCAB7, TRMT11, HNRNPD, LSM11, ATG5, CPNE1, GRIK4, RALGPS1, FBXO44, RETREG3, PIEZO1, TPRA1, COX10, SENP2,
MFNG, SPEG, LIAS, SEC24A, UPP2, CCDC127, SMARCC2, MYNN, ZNF692, EXOC6B, ZCWPW2, SLIRP, SNX3, ESRRA, ALCAM, PSMC4, KYNU, CIMIP2C, TMEM14C, EMD, CENPP, TMEM147, EIF2S2, SAT2, PTP4A3,
SLC18B1, BCAS4, CDADC1, SOCS2, TMEM62, SAP18, ACIN1, RPUSD3, ATP6V0A1, NEU1, CCNJL, SYMPK, PTGES3, EHD1, LAMB2, BFSP1, PTK2B, BAG6, ARHGAP5, EIF3B, ATF5, RIT1, ZSWIM9, ING4, GRM2,
PLIN5, PDGFC, GRB2, THYN1, UROD, KDM4D, SNTG1, SLC33A1, TMC4, EMILIN2, CASTOR1, COP1, C6orf120, SYT1, CTNNBL1, SPECC1, SPICE1, BCAS2, FBXO4, SYDE2, SNTB2, KCNK12, TMC8, MRPS23, RAD23B,
TBC1D9B, TENT4B, MBP, FERMT2, INPP5B, NARF, RIPK4, CBLN2, NFYA, SDHA, PQBP1, RIC8A, ZNF552, GGT1, RAB20, ZBTB18, ARID5B, SEC14L2, NR1I3, STON2, MAGI2, TOP6BL, CATSPERG, TRIP10, PDXK,
TMEM230, RDH11, SKA1, PARP9, CLPB, DHDDS, LLPH, PRRG2, VPS37D, OTULIN, PPP4R3A, LDAH, SMARCA4, CNIH3, DISP3, UBIAD1, ZNF2, LMNB1, CERCAM, ZNF444, HILPDA, GID4, FAM222B, UBE2D1, PPP4C,
STOM, RLIM, ATP6AP2, ZNF100, NOP56, RABEP1, ZNF17, UBOX5, HACD1, NELFA, DIXDC1, KLF11, LMLN, LAS1L, CXCL16, PIGB, B3GALT4, TMEM82, SERPINA1, SUGT1, SERPINF2, AIDA, PEX14, INO80D, TBCEL,
MOB1A, PTRHD1, YY1, RASSF4, ISLR2, STXBP4, OSGIN1, B9D2, PIEZO2, C3orf38, MRFAP1, MARCHF6, ZNRF2, RALGAPA1, DCTN5, CASP3, CCDC12, SNX24, FOSB, GFM2, SRFBP1, RAB3IP, GZF1, BST2, GFM1,
PIK3IP1, EIF4A3, TP53, CXXC1, YJU2, CLU, NT5DC1, TLN1, LONRF1, APMAP, FBXO22, FNDC4, RAG1, TAOK2, ARL6, EIF3A, ENDOV, YOD1, RPS4X, SFXN1, KLHL27, ACTN4, TBPL1, RTN4RL1, AIMP2,
APOOL, ATXN7L3, TOX3, LPIN3, MFN2, OGT, MIER2, EIF4G2, STK17B, AGAP1, VAMP7, ZNF613, MAPK11, TXNDC5, ZNF555, INHBE, RBAK, NUPR1, NPRL2, SHPRH, RPS18, ZHX3, ING2, PUF60, FTL,
ATP2A2, NUP37, TMEM161B, GFOD2, CCNE1, PRICKLE3, ATAD1, ERCC6, CSTF2T, MOK, SNU13, PPFIBP2, EXD2, FKBP10, PLEKHG4, MRPS2, ITGB3BP, GSK3A, KATNIP, ZNG1A, TMEM132A, KLHL25, ATP1B1, SMAGP, ALKBH1,
KAT8, CTNND1, CSK, B3GNT2, RAB10, TMEM139, PIGP, GADD45B, YBX3, CNTRL, CENPW, HAPLN1, UGGT2, ZNF684, TRIP11, FAHD2A, GUF1, FAAH, LGALS3BP, FANCI, PIP4K2B, SH3D19, UHRF1, EEA1, PCGF3,
DHRS4L2, RPL29, NDST2, LHX3, ADGRG6, PREPL, EMP3, TAOK3, DCTPP1, RNF26, CDK11A, NBPF19, YPEL1, RTN4IP1, CFAP61, HIKESHI, C1S, ELK3, TRA2B, SYNGR4, MPHOSPH9, L3MBTL1, ZNF189, NOL8, TMEM268,
FSAF1, KICS2, HSD17B12, TMEM161A, GCNT3, ROCK2, HYPK, AK1, TBC1D23, EPC1, IFT38, CLASRP, VPS33A, NDUFB10, CYP4V2, CCDC88A, NUP54, MATCAP1, EIF2AK3, FILIP1L, ARTN, GORASP2, SH3BP5L, PRRC2C, ZNF668,
MTMR4, FIP1L1, MGAT5, SMARCD2, TNFAIP1, ALDH3A2, TVP23C, KPNA3, CADM1, UBE2B, MRPS15, MRPL11, TRMT112, NIM1K, CCDC88B, PPFIA1, GPR155, H2AJ, CPEB3, VPS26B, SLC9A7, IPPK, SLC25A19, CRBN, ZNF48,
PPP1R2, MEF2D, SOCS7, PIKFYVE, NUDT9, ESPN, CGRRF1, ART5, TCTA, SUPT4H1, SC5D, PFN2, ATP9B, NSMCE3, NDUFB7, HLTF, APBA1, DDX46, WTIP, PDF, SLC25A35, CCDC59, NCOA7, BCR, RBM4B,
NPR1, LARP4, NR4A1, ZNF346, ZBTB17, MEIS1, PDE4C, TBX15, EEF1AKMT4-ECE2, ABHD12, DCTN2, PARP1, ARHGAP19, AQP7, TNS2, IRF9, FOSL1, ZBTB34, PRKAB1, TRMT6, ELL, CCDC3, TAB1, TRIP13, ZNF184,
NLK, KIF1C, UBE4A, MED27, ADNP, IRF2BPL, AURKA, DNAAF5, C18orf54, SGK3, POLR3C, GABARAPL2, RRAS, PPM1G, ELP2, WDR12, VPS28, CALCOCO2, SYS1, SDF2, DAD1, LHB, HECTD3, PSMD7, CCDC186,
MAPK7, BMF, SCRT1, LZTS3, C5orf15, LYAR, BMP2K, TDP1, IFT57, TBCA, PRPF6, AKAIN1, POLR3H, FOXN2, H2BC14, NCOA3, AKAP1, ZNF234, SYCE3, MTMR10, GTF3C3, MTMR12, RBBP9, SEC16B, ERCC1,
PSMA1, NDUFA6, POLR2J3, LMBRD1, TBC1D22A, RFXANK, HSP90AB1, OBSCN-AS1, SLC25A28, CTSB, ZNF689, LEF1, RNF169, ADAP1, RPS14, NUDT3, AP2A2, HACE1, HSPE1, BTG3, TRIM44, SPRING, TPM4, RNPS1, KATNBL1,
HOOK3, ELMOD3, DUS2, GTF2I, SNRPC, CETN3, ARIH1, NMRAL1, PLEKHM1, VHL, RPL36A-HNRNPH2, ZCCHC4, LZTR1, ANKRD54, NECAP1, KLC4, ALDOA, EVI5, PIGS, RPP30, TOMM70, CCDC47, UBE2R2, THNSL1, CARHSP1,
ARHGEF12, POLM, CORO7-PAM16, MEMO1, GSTM4, ARRDC2, ANKHD1-EIF4EBP3, CHORDC1, AGO1, LAMTOR2, ZFP90, TTC17, SCRN2, MKKS, C21orf58, KCTD20, RPS6, CFAP299, MAPK12, YIPF7, RAB11FIP1, ATP5IF1, TEAD3, PDE9A, TMEM131L,
PPP2R5A, NHERF1, APOLD1, CCND1, POLR1B, RPGR, PSMG2, PDK1, NOMO2, HRC, ATP6V1C1, CDC45, STK4, YIPF4, ACOT8, RLIG1, SIAH1, RNASEH2C, ANGPTL8, WSCD1, IFT88, DNAAF9, PIM3, GPATCH2, TNIP2,
WRAP53, MMS19, FITM2, SLC1A5, CCS, TENM3, ANTKMT, PDE6D, ZSCAN5A, MTDH, HIPK1, GKAP1, MET, MTG1, TXLNA, HNRNPK, ERMARD, ACY1, ZNF76, NTAN1, KLHL17, RERG, UNC119, ARMC1, GOSR2,
NES, TGDS, SNW1, AFF4, PIGL, HEATR5A, COLEC11, MKRN3, SLC48A1, MIB2, C4orf33, RBM3, HMOX1, PCNA, ARAF, MARCHF4, CORO1A, MYO15B, MRPL1, KALRN, NIPAL3, PRELID2, ACTR3C, PTK7, PPP1R9A,
ZNF524, NDUFA11, SZT2, MRPL52, NRP1, PKN2, TRIM52, ARL8B, PGAM5, RASA1, UBE2F, ZFAND6, PPP1R3D, PDXDC1, SNRPD1, E2F4, GNE, WDR24, ITGA3, BPIFB2, ATRX, NEK3, UQCC1, PYGB, ACYP2,
CGGBP1, SP140L, NBPF11, MAP4K2, AHCY, MSMO1, GPHRB, TFR2, SF1, CRYGC, GLRX5, CFAP54, SNAPC1, PCYT2, ZNF641, GRM1, TRIB1, RPS12, KMT5A, ZNF512, NPC1L1, NBPF3, GRK2, SLC38A3, TRMT10B,
PITPNA, KCTD11, CTR9, CST3, KDM3A, PTPRS, COX11, GUCD1, CKLF-CMTM1, ARF5, SEPSECS, ORC1, HMG20B, ARVCF, ZBTB41, RO60, CLDND1, SLC31A2, LSM4, TOMM5, RP9, IL17RB, GPR137, LSM14B, SRI,
KIFC3, LCA5L, TOMM34, TATDN1, GRK3, ELL2, CLIP1, XPO1, C14orf93, MEPCE, FBH1, GPATCH3, KRABD2, ENTPD6, SH3BGR, RNFT2, ZNF79, PAAF1, SP4, ITPR1, MPHOSPH8, YARS1, MTERF4, SLC9A1, HERPUD1,
GABRE, LRRC57, FRMD4B, RNF216, RFFL, FRMD8, RFWD3, AP1M2, ZFAND2A, ITFG2, ASB1, PUM3, L2HGDH, DARS2, HSBP1L1, LRRC8A, ACAD11, GOLT1A, PNP, FAAP24, CABIN1, TPD52, ATPAF2, FAM227A, RIPOR1,
FA2H, SIL1, CDKN2C, KRI1, LRSAM1, MLST8, BHMT2, NLN, TCERG1, VTN, KLHL9, FADD, ADSS2, CDAN1, PCED1A, MAT2B, HEXIM1, ARHGEF2, DUSP5, SMAD2, MAPK1IP1L, PIK3R4, MOCS1, GPX1, PLA2G4B,
KCNIP2, AMPD3, HINT3, TCF12, PPM1N, SENP5, AFMID, ATP6V1A, OTUD6B, MANEAL, UTP23, ADPRM, TLE1, CLDN12, F2R, UBE4B, TINAGL1, PKN3, HADHA, MRPL10, ATG4C, MPLKIP, CD99L2, EME2, TBCK,
NKAIN4, PPM1D, FDXACB1, HDHD2, ADAR, ULK4, CPSF2, STEAP1, GINS1, NID1, ETFRF1, DVL2, SLC9A8, DBNL, DNAJA1, GOPC, MECR, NPC1, STK25, CUL3, NR4A2, SGK2, GNA11, TPK1, REEP5,
PHF20, BCKDK, SPATA1, ANKRD13C, CPS1, N4BP1, C2CD2L, ORC3, EML2, CNOT6L, AGA, IFFO2, GAB1, GNB5, SCG3, GNB1, FXR2, PHYHD1, RBM48, SPAG8, LRRFIP2, ELMO2, SCLY, PRR36, TRPC4AP,
ADGRD1, EXOC3L4, KANSL1, SACK1G, ARHGEF28, RPL4, GEMIN7, FTSJ1, KIF3B, ZNF620, EPM2AIP1, NRBP1, FBXL15, CASP4, TFB2M, POR, ANKHD1, TSNAX, SGCE, ARSB, SLC5A3, NDUFS7, TKT, ADARB1, PNPLA8,
FSIP2, EED, AGO2, PARD6B, MSL1, SLC25A36, DOCK8, GPR107, FKBP14, YTHDC1, IP6K2, TNPO1, SLC3A2, IDH1, AHSA2P, RNF11, ARL17A, CCDC144NL, KIFC1, BORCS8, FANK1, VPS37A, COPS8, WTAP, ENTPD2,
IDS, GPR108, KIAA0319, ABAT, ZNF549, ZNF581, DGCR8, BSCL2, DOK4, CDK2, MICALL2, ZNF200, FARP1, HS6ST1, TXNDC12, MYO10, ELP3, MICB, CNTNAP1, CYP27A1, PARP16, LOX, DTWD2, DNAI7, CASKIN2,
PDE5A, ARHGEF19, DMTN, POLR3G, MRRF, SLC27A3, TNKS2, CNKSR3, LYL1, DPM2, DUSP1, YAP1, HJURP, SEC31A, MTSS2, ZNG1C, ZFP36L2, RABEPK, GOLGA8A, MINK1, GGNBP2, ZNF283, CDC42EP1, TXNDC9, NOTCH1,
G6PC3, NSA2, RHOBTB3, ZNF34, CGN, BMS1, GNL3, PPIA, RTRAF, ARMC6, SNAP29, F12, SUCLG2, NOTCH2NLA, UIMC1, DVL1, HIGD2B, RUNDC3A, EHHADH, MRPL49, UBAP2L, ST6GALNAC6, POP1, CST5, RCOR3,
DYNLL1, ERCC5, ANKRD1, PTGES2, RUFY1, KCNG3, MORF4L2, CPQ, GAS2, HAL, MAPRE2, ZNF284, CEP76, ARHGAP24, DNAJC24, ELAPOR1, POLQ, SLC22A4, HMG20A, MTCL2, TAS1R3, PDIA6, ZNF182, ATP7A, TUT1,
TRIM65, PKLR, RRN3, RPLP0, WDR54, RPL34, SUPT20H, PPRC1, GLUL, YBEY, DNAAF11, CEP97, LRRC71, PGAP1, MRPS27, APPL1, GNAS, STAR, ADORA2A, TPM3, TMEM150B, SNRPD3, RCAN1, HPN, PALLD,
LSM2, CAST, ZNF878, AOX1, PTPN4, CDCA3, SLC39A9, LRP6, ALS2, NR2F1, CBFA2T3, ARX, ESS2, TRIM25, PVRIG, PANX1, AFG3L2, ZNF800, EEF1AKMT2, TMEM33, MRPL50, TP53I3, PYURF, REV1, RPL37,
WDR1, ZNF155, EDC3, MYL12A, UCHL5, RAN, IFT20, STAU2, CYBA, AFF1, ELAVL1, ZNF337, DAGLA, DRG1, FOS, TUT7, LATS2, ISG20L2, SFSWAP, BTBD7, MRPS33, SPAG4, PLXNA2, SUN2, COG3,
BCAR3, LIPT1, DERPC, CD68, PSMC1, HSD17B2, SLC39A14, ABCF3, PRRC1, EEF2, RPS9, GGT5, SMIM19, LTN1, GNB2, ERBIN, NEIL3, CEP135, SEC22B, UNC13B, NGLY1, DEAF1, GPD1L, GHR, RNF149,
PPP2R2D, PDE4DIP, SMIM29, GATA4, ANKRD65, PCYT1B, CEBPG, ACLY, EARS2, C22orf23, WDR20, NQO1, CCDC102A, YWHAQ, RAB40C, TRIM47, NOP14, FBXL18, BOD1L1, LASP1, PLEKHG6, SLC39A6, COL16A1, CSGALNACT2, DDX1,
CELSR3, UTP14A, CTSH, MAPRE3, LUC7L2, CPNE3, RPS11, WIPF2, COPS6, COLGALT1, DISP2, NIT2, TXNL4A, PARP2, EEF1B2, ASXL1, NTN4, ZC3HAV1L, LNX2, ZNF585A, XKR9, CYBC1, THUMPD3, KDM8, NAP1L1,
TMED5, C1GALT1C1L, TRUB1, GATC, CATSPERD, CBX5, FAM185A, ATP2B1, AMPD2, TRAF2, ASS1, SFPQ, NKX2-1, USP19, LMO7, C4BPB, SNRNP27, STIL, RANBP3, ERFE, ITK, ERRFI1, ZC3H12A, PTBP2, ENKD1,
PARL, IFT56, BAD, PBRM1, ZNF398, EGLN3, RALY, DNTTIP2, PPP1R11, C2orf42, DLG2, PSME1, EPHA2, MARCHF8, HROB, ZSCAN30, ESCO2, GMFB, GVQW3, DBI, SLC38A9, PAN3, FANCE, NOSIP, TBL2,
COX16, TDRP, ZHX2, CISD1, PRR14L, F11, ALOXE3, PYCR1, DET1, TTYH1, PIK3R1, RRP8, F3, ADRA1D, RND1, NPL, DDHD2, SYTL1, LARS2, GSTM3, ZNF10, EFNA2, PEX16, FKTN, ACSF2,
CCN2, PTBP1, DLGAP4, SMARCAD1, ZNF773, ATAD5, CTSA, RIOX1, MTUS1, GNL1, FN1, OVCA2, TMTC4, HACD2, KLHL2, ARHGEF39, ARFGEF2, UNC13A, NUDT1, SETX, EEF2K, RTN4, BATF2, SMIM15, NDUFV2,
WFDC2, ENKUR, RTKN, RPS15A, RABGAP1, HOOK1, NAA50, MRPL35, PSMG4, BCAR1, C4orf46, MRPL21, USP38, MRPL24, GALNT11, RETSAT, CPSF1, IFT46, SLC44A4, DCK, SLC41A3, SEMA4B, UBE2G2, ACO1, HMOX2,
CEP55, PAFAH1B1, MRPL37, MRPS34, FCF1, C1QTNF2, PDLIM2, KRT18, HSPG2, RRM1, MLPH, RAPGEF1, DDX21, C1GALT1, UNC79, ECH1, PDCD7, SLC2A4RG, TRIM35, FAF1, PSMF1, GGH, BCKDHB, SNX25, HOXA4,
POLG, TMEM267, DCAF11, MTX3, CCNG2, CLYBL, TDRD7, MYORG, MYO1B, RPGRIP1L, AGAP3, CELF1, B4GALT5, LIN7C, ZNF451, IMPDH2, RB1, SLCO4A1, C5orf63, DPY19L1, ABCC6, NCKAP5L, ENGASE, DNAAF4, MED23,
SDR39U1, MSH5, TMEM129, EIF3F, CYB5R5, KRR1, RPS13, COG4, UTP4, QKI, RAB5IF, FER, DAGLB, KMT2B, PPM1J, DUT, RASA2, CACNA1A, ZNF709, RPP21, ITGAE, CD72, APIP, ACTG1, TMEM41A,
GNPAT, ZNF593, TRIM13, INTS10, NEDD4, SLC39A11, NSL1, APH1A, SPECC1L, ATF7, AAR2, SP5, THPO, PDGFRA, MTTP, SERTAD3, SCN9A, ETV2, ZNF609, GLB1L, FAM117B, CHRNB4, AATF, TMEM52, LIMD1,
PCBD2, TLE3, ZNF611, GK5, SHLD3, PPIL2, BAZ2A, FUBP3, TFRC, SKIC3, STARD3NL, UEVLD, RBP4, PRPF40A, GPRC5C, DNMT3B, PSMD8, HSPE1-MOB4, LRRFIP1, EXTL2, ATG12, TUBGCP6, LCMT1, CPSF7, YIPF6,
ARFGAP1, BRD7, NEK4, LRP3, ZNF391, RASGRF1, CA10, CC2D1B, UBE2V1, FCSK, C17orf58, SMG6, SLC7A7, RBMS1, SEC24C, ANXA2R, APOBEC3C, RAI14, CHEK1, PLXNB3, NUBPL, LRG1, TUBGCP5, FZD1, SLC26A2,
MRPL27, POLR3GL, ZBTB7A, POLR2F, MYG1, ZNF264, SUMF2, H2BC5, CCDC18, ITIH3, BCORL1, ANKRD13A, NELFCD, CLPTM1, SNRPA, XPO5, PRLHR, ZFP64, GUSB, BMPR2, S100A11, TMEM106B, CYB561D2, MBD5, ARL14EP,
SPATA20, RBPMS, IL1B, KATNA1, PIGF, ZNF385A, TMEM79, FOXO4, BRI3, FBXL19, SLC25A45, DHX34, BAMBI, LEO1, ALG13, COCH, C15orf40, UBC, SLC35A3, CAMK1, CMC1, DAPK2, SAP30BP, ANKS1A, ARNT,
FKBP7, HYCC1, SLC35E1, GAN, SCML1, NECTIN3, EPS15L1, CARD8, NIN, TMA16, LZIC, OST4, ZSCAN9, COX4I1, ABR, CAP2, GLIPR1L1, ADH4, TRIR, S100P, IARS1, CEBPZ, ZNF551, ISL2, STAG2,
G3BP1, SACK1D, CISD2, ADAM28, TIMP3, DXO, GATAD1, UCHL3, SLC28A1, CTU2, GALNT10, HNRNPUL1, KDM5B, ANKRD36, CHMP1B, SPHK1, ARL6IP5, ZNF510, CHMP5, PDE8A, CCDC171, FPGT, TRMU, MAP7D1, FOXP1,
ACADSB, BIRC6, FGG, ROMO1, NUSAP1, CTDSP2, MAPKAP1, FASTKD1, RSPH3, TMEM65, SERINC5, S1PR4, SARDH, ZNF747, PDLIM7, STOML2, ARMC2, TOPORS, SETD6, TBC1D19, PCP4, UBR3, DOHH, ARHGEF10L, MAT2A,
LRRC75A, SYTL2, TSNARE1, RNF123, IFI35, DYNC2H1, TTC5, YPEL5, ATAT1, TMEM131, CFAP418, KLC2, PLEKHB1, PLD1, PTGR3, FSCN1, SMIM35, SLC25A37, NKIRAS1, ARID1B, MAP3K3, TTC31, ANXA5, RBCK1, PRP4K,
TRIP4, PJVK, GRWD1, GEMIN5, RAB3GAP2, TMEM181, NIP7, CAPS2, EIF2AK1, MEF2A, NUCB2, FANCB, FBLN1, HNRNPDL, ASB3, RASSF7, ISY1, KNTC1, MLF2, ACOT7, FOXC1, NEK1, IGF2BP3, EXOSC6, ZC3H3,
RNF130, ZFP69, MSRB2, SMAD4, PPCDC, TCTN3, SREBF1, KHDC4, ICE1, COMT, SMCHD1, OSBPL7, NCOR1, SMC3, COPS9, CREB5, SMO, BLM, ACACA, RBM28, GNAL, DEK, SPRY1, ZNG1E, SPG11,
AVPI1, ARB2A, AK3, ZNF233, PSMD10, WDR70, CHST3, TMEM222, MAT1A, ZNF638, TNFAIP3, TRPV2, VPS25, FZD3, FAM222A, KDM5D, CYP2J2, DERA, CUEDC2, SPHK2, PBX1, SIRAL1, PRPSAP2, EIF3L, VRTN,
TYRO3, DOCK6, ENTPD5, PLD2, PTPA, ZNF317, C2orf68, IFT25, CAMTA2, WIPI2, RELL1, TCF25, IGDCC4, POP4, WASHC5, BABAM1, SNRPA1, PKP4, RPS24, ABCC3, PRADC1, YTHDF1, TNNI3K, FERMT1, GMNC,
BBOF1, UQCR10, RPL21, H6PD, CSNK1A1, ZNF875, TLCD1, CCNT1, ACOT13, SIPA1L1, SCAND3, YWHAH, SMAD5, MARCHF9, PECAM1, SUCO, PCNT, EIF5B, PICALM, LONP1, CPNE8, FAM8A1, PPARA, PLEKHF2, CEP78,
MRPL22, EXOC3, CCDC159, LRP5, DR1, COQ8B, HDGF, PARP3, MBTPS2, PLSCR4, ARPC1A, IL34, VPS11, MYO7A, MAPKAPK3, HASPIN, WDR26, JAGN1, TXNRD1, TTLL11, CIRSR, TSN, PDE4A, TRAPPC8, PGBD5,
AJUBA, AZIN1, NUP35, OAZ3, CDK18, TIMM44, MIDN, SHARPIN, ZNF526, KPNA5, SHF, UQCRB, CMSS1, SCRN3, IMPACT, ZNF385C, FOXK2, PEMT, FBXO21, LRIF1, CMTM4, CCDC6, MRGBP, ARHGAP25, AP5S1,
PLAUR, XYLB, SPRED2, MORN1, UBR5, HNRNPLL, RFC3, BRI3BP, EIF1AD, PDK3, KLRG1, CSRP1, GET1, ENO3, MAGOHB, SLC38A4, MTCH1, VPS29, SASS6, USP6NL, UMAD1, TTC3, IFFO1, SPATA7, TOR1AIP1,
GNPTG, ANAPC7, SPATS2L, NR2F6, MBNL1, GPCPD1, FAM114A1, TBC1D15, CCNP, RAB31, ZNF621, SFXN3, GNL2, RAB33B, TMEM245, CDK9, PRRT1B, KANSL3, RCBTB2, ZNF527, THAP12, CZIB, TIMP2, CARD10, CROT,
FOXO1, PBK, CAPZA1, SOCS5, ZNF3, GPX4, FBXW7, AGL, USH1G, GAK, ZNF268, PRR5-ARHGAP8, GHRHR, CCDC68, MASP2, POLE3, B3GALT6, DNAJC14, RMDN3, TNPO2, FEM1C, TPCN2, SNX1, ATP6V1G2, BICD1,
ZNF292, COL27A1, SETMAR, FUNDC2, FBXO9, ZNF844, TTC33, DUSP19, CSNK1G3, UBA5, BTBD18, TWNK, TTL, SH2D7, MCPH1, RPS15, TIGD6, GMPS, TASP1, CENPE, SLC35E2B, CCT2, KDF1, CCNDBP1, SIRT6,
CHLSN, SPTY2D1, ZNF395, YIPF3, WDR13, GMNN, SLC25A40, LRRC27, SLC30A1, TBCB, LGR4, GTF2H4, ZNF787, UBR4, FANCC, MYO6, ALYREF, PRICKLE4, KDM2A, CSNK2B, RAD18, OSBP2, PPARGC1A, BRD3OS, AGFG1,
HSPA4, ROGDI, RPS10, PRUNE1, MFSD12, MGAT1, LSR, SHB, PINX1, SPIN4, CD2BP2, MARK3, ELOVL3, GAR1, ENOX2, CREBRF, SBF2, AMACR, ORM1, GARNL3, MT1F, G2E3, SNX11, CDC16, TCEANC,
SPACA9, ORC4, CDK6, CYREN, SREK1, GPHRA, TTC21B, DIMT1, CDK5RAP1, PTDSS2, PCCB, TMEM116, ZRANB2, ALG5, CHD8, PHF10, RAB3C, DNAJB4, NHSL1, SFR1, MXD1, RBL1, PSMC2, SYNCRIP, NMT1,
PIGM, RBM23, DHTKD1, MOGAT3, HAUS3, NRARP, ZNHIT2, NUAK2, SP100, DYNLT2, SQLE, PKDCC, LPIN2, FBXO17, OTUB1, POU2AF1, HID1, USP25, NCKAP1, RBM25, CIAO2A, GTF2B, TNFRSF25, BORCS7-ASMT, MTFMT,
NUP43, NXT1, PDE12, PIGO, HRCT1, TUT4, NDFIP1, MBNL2, EIF2S1, RPL11, FUBP1, CDKAL1, BLOC1S4, RANBP9, HES1, FBXL20, GTF2A2, MPHOSPH6, PPP2R1A, DHX32, ARFGAP2, CCDC138, CHUK, ABLIM1, PNKD,
DZIP3, CEP128, ENAH, GOLGA5, CCDC28A, ZDHHC18, MBLAC2, C5orf34, DCPH1, DCP1B, SMARCA2, PRIM1, NEO1, AIFM3, SIRT1, SH3BP4, KBTBD2, SDHC, GADD45A, KHNYN, H2BC4, SRF, DHRS2, ZC3HC1, PNCK,
ZNF146, GCAT, KIAA1217, SAP130, RTBDN, SVIL, IQCN, EPN1, ZSCAN32, PET117, OGDH, AHI1, C8orf82, NUS1, TM4SF1, NSMCE1, RAD50, DHX40, ZNF544, CBX7, FCHSD1, IGFBP1, MRPL2, RTF1, ICAM4,
DIDO1, ZNF580, ATF7-NPFF, SIAE, OTUD1, SVOP, SMPD4, RAPGEF5, DLG1, SELENOP, SNX18, SEPTIN7, ARL4D, TRAPPC2B, CHRNA5, ATP6V0E1, EXD1, MRPL40, HGH1, FAM193B, TMEM126A, WNT1, VPS35, STAB1, SCAF4,
MYO18A, KIAA0825, MTMR2, MAML1, DNAJC12, MYCL, BARD1, UBTD1, LOXL4, ETNK1, SBDS, PSMD14, MTRF1L, NPW, DGKA, CD46, PDZD9, PSPH, SARS2, MKRN2, TMEM108, PTCD1, TF, LPAR6, ATP6V1D,
ZBTB9, TXNDC16, EMC2, CPB2, ORAI1, SKI, GPR3, MCAT, NRN1L, HDAC2, ALDH3B1, NUP160, RNF215, RPS6KC1, OSBPL6, CDC26, FTO, FUCA1, NOMO1, CPSF4, ADAT2, RAD23A, ZMIZ1, CEBPA, UGGT1,
ALDH1A2, SLC39A1, TTC1, FYRD1, REEP6, SH3TC2, TRAPPC11, ACAA1, SYNJ1, IL4R, DGCR2, ITGA6, HOOK2, SLC35B1, TMED9, LSM6, UBE2A, LDAF1, CASC3, PALMD, ACTR3, TSLIG3C, SECISBP2, CDKN2B, ZNF563,
SEZ6, SPATA4, TBL3, SLC6A6, RGS9, SRP9, AP3D1, KIF9, DECR1, RXFP3, PSRC1, ZNF561, H3C1, CORO2A, ARL6IP1, RPL17, HNF4A, SLC71A3P, NRM, OMA1, STARD4, ZC3H18, CNOT10, SSUH2, CADPS

Transcription factor: IKZF5 (IKAROS family zinc finger 5)
